tyk2
Homo sapiens, Harmonizome dataset GeneRIF Biological Term Annotations

tyrosine kinase 2. This gene encodes a member of the tyrosine kinase and, more specifically, the Janus kinases (JAKs) protein families. This protein associates with the cytoplasmic domain of type I and type II cytokine receptors and promulgate cytokine signals by phosphorylating receptor subunits. It is also component of both the type I and type III interferon signaling pathways. As such, it may play a role in anti-viral immunity. A mutation in this gene has been associated with hyperimmunoglobulin E syndrome (HIES) - a primary immunodeficiency characterized by elevated serum immunoglobulin E. [provided by RefSeq, Jul 2008] (NCBI Entrez Gene Database, 7297)

Set type: biological term
Association: gene-biological term associations from literature-supported statements describing functions of genes
Measurement: association by literature curation

Genes (29):
- IL13 (interleukin 13)
- NPM1 (nucleophosmin 1)
- RAC1 (Rac family small GTPase 1)
- IL7 (interleukin 7)
- RHOA (ras homolog family member A)
- STAT1 (signal transducer and activator of transcription 1)
- MPL (MPL proto-oncogene, thrombopoietin receptor)
- SIVA1 (SIVA1 apoptosis inducing factor)
- IL17C (interleukin 17C)
- BCL2 (BCL2 apoptosis regulator)
- IFIH1 (interferon induced with helicase C domain 1)
- NCF2 (neutrophil cytosolic factor 2)
- SOCS1 (suppressor of cytokine signaling 1)
- IFNAR2 (interferon alpha and beta receptor subunit 2)
- LNX1 (ligand of numb-protein X 1)
- JAK2 (Janus kinase 2)
- IFNAR1 (interferon alpha and beta receptor subunit 1)
- TYK2 (tyrosine kinase 2)
- STAT3 (signal transducer and activator of transcription 3)
- IKZF1 (IKAROS family zinc finger 1)
- TNFRSF8 (TNF receptor superfamily member 8)
- PLAU (plasminogen activator, urokinase)
- IRF5 (interferon regulatory factor 5)
- JAK3 (Janus kinase 3)
- IRF8 (interferon regulatory factor 8)
- IL2RG (interleukin 2 receptor subunit gamma)
- JAK1 (Janus kinase 1)
- IFNA1 (interferon alpha 1)
- SOCS3 (suppressor of cytokine signaling 3)
